microRNA set: regulation of autophagy of mitochondrion (GO:1903146)
Species: Rattus norvegicus
Database: miEAA, GO Annotations indirect mature

microRNAs (4):
rno-miR-19b-3p, rno-miR-107-3p, rno-miR-30e-5p, rno-miR-103-3p
